# pontocerebellar hypoplasia type 1C

Organism: Mus musculus
Source: Alliance of Genome Resources disease annotations
Evidence codes: IEA electronic annotation

A pontocerebellar hypoplasia type 1 characterized by severe muscle weakness and failure to thrive apparent in the first months of life that has material basis in homozygous or compound heterozygous mutation in the EXOSC8 gene on chromosome 13q13.3.

Associated genes (1):
- Exosc8 (exosome component 8): implicated via orthology, IEA based on EXOSC8 (Hsa)

Identifier: DOID:0112334
Synonyms: EXOSC8-RELATED CONDITION; HYPOMYELINATION WITH SPINAL MUSCULAR ATROPHY AND CEREBELLAR HYPOPLASIA; PCH1C
Parent terms: is a autosomal recessive disease; is a pontocerebellar hypoplasia type 1
